# hypertrophic cardiomyopathy 14

Organism: Caenorhabditis elegans
Source: Alliance of Genome Resources disease annotations
Evidence codes: IEA electronic annotation

A familial hypertrophic cardiomyopathy that has material basis in mutation in the MYH6 gene.

Associated genes (4):
- myo-2 (Myosin-2): implicated via orthology, IEA based on MYH6 (Hsa), Myh6 (Mmu), Myh6 (Rno)
- myo-3 (Myosin-3): implicated via orthology, IEA based on Myh6 (Mmu), Myh6 (Rno)
- myo-5 (MYOsin heavy chain structural genes): implicated via orthology, IEA based on MYH6 (Hsa), Myh6 (Mmu), Myh6 (Rno)
- unc-54 (Myosin-4): implicated via orthology, IEA based on MYH6 (Hsa), Myh6 (Mmu), Myh6 (Rno)

Identifier: DOID:0110320
Synonyms: cardiomyopathy familial hypertrophic 14; CMH14
Parent terms: is a familial hypertrophic cardiomyopathy
